Coffin-Siris syndrome 2
Homo sapiens, Alliance of Genome Resources disease annotations

A Coffin-Siris syndrome that has material basis in an autosomal dominant mutation of the ARID1A gene on chromosome 1p36.11.

Identifier: DOID:0070044
Synonyms: ARID1A-RELATED BAFOPATHY; ARID1A-RELATED CONDITION; autosomal dominant mental retardation 14; CSS2; INTELLECTUAL DISABILITY, AUTOSOMAL DOMINANT 14; MRD14
Parent terms: is a Coffin-Siris syndrome
Evidence codes: IAGP association of genotype and phenotype; IEA electronic annotation

Associated genes (2):
- ARID1A (AT-rich interaction domain 1A): implicated via orthology, IEA based on osa (Dme) | implicated, IAGP
- ARID1B (AT-rich interaction domain 1B): implicated via orthology, IEA based on osa (Dme)
